# PMC8933915-12935 2022 2542 MOESM8 ESM.xlsx-unique Genes MCF7 MET Vs CTR-SAM MET

Organism: Homo sapiens
Source: Enrichr library Rummagene kinases
Set type: gene sets mined from supplementary tables of open-access papers
Resource: https://rummagene.com/

Genes (122):
- ABCG1 (ATP binding cassette subfamily G member 1)
- ACSF2 (acyl-CoA synthetase family member 2)
- ACSL1 (acyl-CoA synthetase long chain family member 1)
- ACTA2 (actin alpha 2, smooth muscle)
- ADPRM (ADP-ribose/CDP-alcohol diphosphatase, manganese dependent)
- AGO4 (argonaute RISC component 4)
- ANXA9 (annexin A9)
- BDKRB2 (bradykinin receptor B2)
- BNIPL (BCL2 interacting protein like)
- BTG2 (BTG anti-proliferation factor 2)
- BTN2A1 (butyrophilin subfamily 2 member A1)
- BTN2A2 (butyrophilin subfamily 2 member A2)
- BTN2A3P (butyrophilin subfamily 2 member A3, pseudogene)
- CALCOCO1 (calcium binding and coiled-coil domain 1)
- CAPN2 (calpain 2)
- CCDC186 (coiled-coil domain containing 186)
- CCNG1 (cyclin G1)
- CD44 (CD44 molecule (IN blood group))
- CDKL2 (cyclin dependent kinase like 2)
- CEACAM1 (CEA cell adhesion molecule 1)
- CEACAM5 (CEA cell adhesion molecule 5)
- CEACAM6 (CEA cell adhesion molecule 6)
- CEACAM7 (CEA cell adhesion molecule 7)
- CEP295NL (CEP295 N-terminal like)
- CHD2 (chromodomain helicase DNA binding protein 2)
- CHST11 (carbohydrate sulfotransferase 11)
- CLDN4 (claudin 4)
- CLEC7A (C-type lectin domain containing 7A)
- CSNK2A2 (casein kinase 2 alpha 2)
- DBP (D-box binding PAR bZIP transcription factor)
- DIAPH2 (diaphanous related formin 2)
- DRAM2 (DNA damage regulated autophagy modulator 2)
- DTNA (dystrobrevin alpha)
- DUSP10 (dual specificity phosphatase 10)
- ELF5 (E74 like ETS transcription factor 5)
- ENPP5 (ectonucleotide pyrophosphatase/phosphodiesterase family member 5)
- ENTPD1 (ectonucleoside triphosphate diphosphohydrolase 1)
- EPAS1 (endothelial PAS domain protein 1)
- ERMP1 (endoplasmic reticulum metallopeptidase 1)
- FAM171B (family with sequence similarity 171 member B)
- FBXL2 (F-box and leucine rich repeat protein 2)
- FBXL20 (F-box and leucine rich repeat protein 20)
- FOXN3 (forkhead box N3)
- GDPD1 (glycerophosphodiester phosphodiesterase domain containing 1)
- GPR137B (G protein-coupled receptor 137B)
- GPR37L1 (G protein-coupled receptor 37 like 1)
- GPX8 (glutathione peroxidase 8 (putative))
- GRIP1 (glutamate receptor interacting protein 1)
- GSN (gelsolin)
- HBP1 (HMG-box transcription factor 1)
- HNMT (histamine N-methyltransferase)
- HYKK (hydroxylysine kinase)
- IGBP1 (immunoglobulin binding protein 1)
- IGBP1C (IGBP1 family member C)
- IRF2BP2 (interferon regulatory factor 2 binding protein 2)
- JUND (JunD proto-oncogene, AP-1 transcription factor subunit)
- KDM7A (lysine demethylase 7A)
- KLHL24 (kelch like family member 24)
- LAMC1 (laminin subunit gamma 1)
- LCP1 (lymphocyte cytosolic protein 1)
- LDAF1 (lipid droplet assembly factor 1)
- LMBRD1 (LMBR1 domain containing 1)
- MAP1LC3B (microtubule associated protein 1 light chain 3 beta)
- MAP1LC3B2 (microtubule associated protein 1 light chain 3 beta 2)
- MBNL2 (muscleblind like splicing regulator 2)
- MR1 (major histocompatibility complex, class I-related)
- MXI1 (MAX interactor 1, dimerization protein)
- NOA1 (nitric oxide associated 1)
- NOVA1 (NOVA alternative splicing regulator 1)
- NTN4 (netrin 4)
- OGA (O-GlcNAcase)
- OPTN (optineurin)
- PCDH1 (protocadherin 1)
- PCMTD1 (protein-L-isoaspartate (D-aspartate) O-methyltransferase domain containing 1)
- PDE9A (phosphodiesterase 9A)
- PGM5 (phosphoglucomutase 5)
- PHF21A (PHD finger protein 21A)
- PLD1 (phospholipase D1)
- PLXDC1 (plexin domain containing 1)
- PSG1 (pregnancy specific beta-1-glycoprotein 1)
- PSG3 (pregnancy specific beta-1-glycoprotein 3)
- PSG4 (pregnancy specific beta-1-glycoprotein 4)
- PSG6 (pregnancy specific beta-1-glycoprotein 6)
- PSG7 (pregnancy specific beta-1-glycoprotein 7)
- PSG8 (pregnancy specific beta-1-glycoprotein 8)
- PSG9 (pregnancy specific beta-1-glycoprotein 9)
- QPRT (quinolinate phosphoribosyltransferase)
- RAB29 (RAB29, member RAS oncogene family)
- RFX3 (regulatory factor X3)
- RHOC (ras homolog family member C)
- RNF152 (ring finger protein 152)
- S100A14 (S100 calcium binding protein A14)
- SBF2 (SET binding factor 2)
- SELENOP (selenoprotein P)
- SENP7 (SUMO specific peptidase 7)
- SESN1 (sestrin 1)
- SLC35D2 (solute carrier family 35 member D2)
- SLC46A3 (solute carrier family 46 member 3)
- SLC49A4 (solute carrier family 49 member 4)
- SYF2 (SYF2 pre-mRNA splicing factor)
- TCP11L2 (t-complex 11 like 2)
- TMPRSS2 (transmembrane serine protease 2)
- TPCN1 (two pore segment channel 1)
- TPP1 (tripeptidyl peptidase 1)
- TSPAN31 (tetraspanin 31)
- TTC39B (tetratricopeptide repeat domain 39B)
- UCP2 (uncoupling protein 2)
- UGT2B10 (UDP glucuronosyltransferase family 2 member B10)
- UGT2B11 (UDP glucuronosyltransferase family 2 member B11)
- UGT2B15 (UDP glucuronosyltransferase family 2 member B15)
- UGT2B17 (UDP glucuronosyltransferase family 2 member B17)
- UGT2B28 (UDP glucuronosyltransferase family 2 member B28)
- UGT2B4 (UDP glucuronosyltransferase family 2 member B4)
- UGT2B7 (UDP glucuronosyltransferase family 2 member B7)
- VAT1 (vesicle amine transport 1)
- WSB1 (WD repeat and SOCS box containing 1)
- YPEL3 (yippee like 3)
- YPEL5 (yippee like 5)
- ZFAND3 (zinc finger AN1-type containing 3)
- ZMAT3 (zinc finger matrin-type 3)
- ZNF217 (zinc finger protein 217)
- ZNF516 (zinc finger protein 516)

Study: PMC8933915
